Organism: Danio rerio
Source: ZFIN single-gene phenotypes, by affected structure or process
Aspect: biological process

Genes whose perturbation gives this phenotype (1):
- ids (iduronate 2-sulfatase): (disrupted) ia4Tg + MO1-ids ZDB-PUB-170324-4

Phenotype: canonical Wnt signaling pathway involved in heart development
The series of molecular signals initiated by binding of a Wnt protein to a frizzled family receptor on the surface of the target cell, followed by propagation of the signal via beta-catenin, and ending with a change in transcription of target genes that contributes to the progression of the heart over time. In this pathway, the activated receptor signals via downstream effectors that result in the inhibition of beta-catenin phosphorylation, thereby preventing degradation of beta-catenin. Stabilized beta-catenin can then accumulate and travel to the nucleus to trigger changes in transcription of target genes.
Identifier: GO:0061316
Synonyms: canonical Wnt receptor signaling pathway involved in heart development; canonical Wnt receptor signalling pathway involved in heart development; canonical Wnt-activated signaling pathway involved in heart development
Parent terms: is a Wnt signaling pathway involved in heart development; is a canonical Wnt signaling pathway
